qtc
Homo sapiens, Harmonizome dataset GeneRIF Biological Term Annotations

Set type: biological term
Association: gene-biological term associations from literature-supported statements describing functions of genes
Measurement: association by literature curation

Genes (16):
AGTR1, NPPB, CYP2D6, TIMP2, CRP, AGT, IGF1, LEP, KCNE2, SLC6A4, ACE, NOS1AP, KCNE1, KCNH2, KCNQ1, SCN5A
